Organism: Xenopus laevis
Source: Xenbase phenotype annotations

Genes whose perturbation gives this phenotype (2):
- sfrp5.L (secreted frizzled-related protein 5 L homeolog): morpholino injection PMID:18981481
- sfrp5.S (secreted frizzled-related protein 5 S homeolog): morpholino injection PMID:18981481

Phenotype: abnormal archenteron floor morphology
Any unspecified morphological anomaly of the archenteron floor, such as, for example, abnormal shape or colour.
Identifier: XPO:0102170
Synonyms: abnormal morphology of archenteron floor
